# SB-242717

Organism: Homo sapiens
Source: Probes & Drugs

Targets (8):
- ATM (ATM serine/threonine kinase): inhibitor; biochemical pActivity 6.61
- CSNK1D (casein kinase 1 delta): inhibitor; biochemical pActivity 6.17
- CSNK1E (casein kinase 1 epsilon): inhibitor; biochemical pActivity 6.05
- JAK2 (Janus kinase 2): inhibitor; biochemical pActivity 5.91
- MAPK11 (mitogen-activated protein kinase 11): inhibitor; biochemical pActivity 5.95
- MAPK14 (mitogen-activated protein kinase 14): inhibitor; biochemical pActivity 7.21
- MAPKAPK2 (MAPK activated protein kinase 2): inhibitor; biochemical pActivity 7.35
- PIK3CD (phosphatidylinositol-4,5-bisphosphate 3-kinase catalytic subunit delta): inhibitor; biochemical pActivity 6.71
